Organism: Mus musculus
Source: MSigDB 2026.2.Mm, Mammalian Phenotype Ontology

Members (15):
Cacna1s Capn6 Dlx5 Dpp9 Edn1 Gab1 Gsc Hnrnpa1 Hoxa2 Hoxa3 Met Pax3 Pomgnt1 Six1 Stac3

Set: MP_ABNORMAL_TONGUE_MUSCLE_MORPHOLOGY
any structural anomaly of the muscular portion of the tongue
Exact source: MP:0004136
